Organism: Mus musculus
Source: miEAA, NPInter mature

microRNAs (10):
mmu-miR-1192, mmu-miR-194-5p, mmu-miR-202-5p, mmu-miR-29b-3p, mmu-miR-30e-5p, mmu-miR-361-5p, mmu-miR-384-3p, mmu-miR-495-3p, mmu-miR-542-3p, mmu-miR-802-5p

microRNA set: NONMMUG019341
